Organism: Homo sapiens
Source: Human Phenotype Ontology gene annotations

Genes with this phenotype in their diseases (1):
- SCARF2 (scavenger receptor class F member 2): van den Ende-Gupta syndrome (OMIM:600920, 5/5)

Phenotype: Radioulnar subluxation
Partial dislocation of the radioulnar joint.
Identifier: HP:6000506
Parent terms: is a Abnormality of the radioulnar joints
